Bronchiectasis
Homo sapiens, Harmonizome dataset DISEASES Curated Gene-Disease Association Evidence Scores 2025

A bronchial disease that is a chronic inflammatory condition of one or more bronchi or bronchioles marked by dilatation and loss of elasticity of the walls resulting from damage to the airway wall leading to the formation of small sacs on the bronchial wall and impairment of cilia mobility in the lung. Inflammation of the bronchial wall increases mucus secretion which serves as a breeding ground for bacteria. Bronchiectasis is caused by repeated respiratory infections, immune deficiency disorders, hereditary disorders (cystic fibrosis or primary ciliary dyskinesia), mechanical factors (inhaled object or a lung tumor) or inhaling toxic substances. (Human Disease Ontology, DOID_9563)

Set type: disease
Association: gene-disease associations by integrating evidence from manual literature curation
Measurement: association by literature curation

Genes (2):
SAA2, SAA1
